GO term: positive regulation of T-helper 2 cell activation
Species: Homo sapiens
Database: Gene Ontology annotations
Description: Any process that activates or increases the frequency, rate or extent of T-helper 2 cell activation.
Identifier: GO:2000570
Synonyms: positive regulation of Th2 cell activation
Parent terms: is a positive regulation of CD4-positive, alpha-beta T cell activation; is a regulation of T-helper 2 cell activation
Regulates: positively regulates T-helper 2 cell activation
Aspect: biological process
Evidence codes: IEA electronic annotation; ISS sequence or structural similarity

Genes annotated directly (1):
- PRKCQ (protein kinase C theta): involved in, ISS; IEA
